mmu-miR-500
Mus musculus, Enrichr library TargetScan microRNA 2017

Set type: predicted targets of a microRNA
Resource: http://www.targetscan.org/

Genes (1416):
A1cf, Aadacl3, Aak1, Abcc5, Dcc, Abce1, Abl2, Abr, Acaca, Acap2, Acrbp, Actc1, Actg1, Actn1, Actr2, Acvr1, Acvr1c, Acvr2a, Acvr2b, Adam11, Adam22, Adamts16, Adamts3, Adamts1, Adamts9,
Adamtsl2, Adarb1, Adcy1, Adcy2, Adcyap1r1, Add3, Adgra1, Adgra2, Adh5, Adora3, Adrb1, Aebp2, Afg2a, Agfg1, Aggf1, Ago1, Ago3, Ago4, Agps, Ahcyl1, Ahr, Ak1, Ak2, Ak4, Akain1,
Akap11, Akap13, Aldh1l2, Aldh5a1, Alpk3, Amer1, Amfr, Amotl1, Amotl2, ANGPTL5, Ankdd1a, Ankrd10, Ankrd28, Ankrd33b, Ankrd34c, Ankrd46, Ankrd52, Anln, Anp32e, Antxr2, Ap1ar, Apba2, Apbb1ip, Api5, Aplnr,
Aqp2, Aqp4, Arf3, Arfgef2, Arhgap21, Arhgap24, Arhgap29, Arhgap42, Arid2, Arid5b, Arih1, Arl5b, Arl8b, Arpp21, Arsa, Artn, Ascc3, Asph, Atf3, Atf7, Atg12, Atl1, Atosb, Atp11c, Atp13a4,
Atp2b4, Atp2c1, Atp6v1a, Atp7a, Atp8a2, Atpsckmt, Atxn1, AU040320, Aunip, B3galnt2, B4galnt3, B4galt5, Bach2, Bag2, Bag5, Bcat1, Bcl2l11, Bcl7a, Bclaf3, Bcor, Begain, Bid, Bmpr1a, Bmpr1b, Bnc2,
Bod1, Bpnt2, Brcc3, Brd4, Bri3bp, Brs3, Brwd1, Btbd7, Btla, C11ORF58, C11ORF87, C16ORF82, C17ORF53, C18ORF25, C1ORF21, C1ORF216, C1ORF226, C1ORF52, C21ORF91, C2ORF68, C2ORF71, C5ORF49, C6ORF10, C6ORF62, C8ORF46,
C8ORF48, C9orf72, Cables1, Cacna1b, Cacna1d, Cacna1e, Cacna1i, Cacng7, Cadm1, Cadm2, Cadps, Cald1, Calm1, Camk1g, Camk2d, Camsap1, Capn10, Capn3, Capn7, Caprin1, Card6, Cask, Casp9, Casr, Cast,
Casz1, Cav2, Cbfa2t2, Cbll1, Ccbe1, Ccdc122, Ccdc141, Ccdc47, Ccdc50, Ccdc62, Ccdc71l, Ccl11, Ccl8, Ccn4, Ccnd1, Ccnd2, Ccne1, Ccng2, Ccnt2, Ccpg1, Ccr5, Ccser2, Cd109, Cd48, Cd99l2,
Cdh5, Cdh6, Cdk12, Cdk14, Cdk19, Cdk5r1, Cdk6, Cdkl3, Cdkn1b, Cdkn2aip, Cdnf, Cep152, Cep41, Cep44, Cerk, Cers5, Cers6, Cetn1, Cfap44, Cgnl1, Chchd1, Chic2, Chml, Chmp1b, Chmp4b,
Chordc1, Chrna4, Chst3, Chst4, Chtop, Cibar2, Cipc, Cisd2, Clasp1, Clasp2, Clca1, Clcn5, Cldn11, Cldn12, Cldn18, Cldn22, Cldn23, CLLU1, Cln5, Cln6, Clrn1, Clstn2, Cmpk1, Cmtm7, Cnga3,
Cngb1, Cnot6l, Cnr1, Cntf, Cntln, Cog5, Col10a1, Col19a1, Col26a1, Col4a3, Col4a4, Commd8, Coq10b, Cox10, Cpeb2, Cplx2, Cpne3, Cramp1, Crb2, Creld1, Crispld1, Crk, Crppa, Crtc1, Cry1,
Csde1, Csmd2, Csnk1a1, Csrnp2, Ctnnd1, Ctsa, Cux1, Cxcl17, Cyb5r4, Cyb5rl, Cybb, Cyfip2, Cyp19a1, Cyp1a1, Cyp26b1, D130043K22Rik, D5Ertd579e, Dact3, Dapk1, Dclk1, Dcp2, Dcun1d4, Dcun1d5, Ddx3x, Dedd,
Dennd1b, Depdc1b, Dgcr2, Cit, Dhx9, Diaph1, Diaph3, Dido1, Dipk1c, Dlgap2, Dlgap4, Dmd, Dmxl1, Dnajc11, Dnajc5, Dnm1l, Dock5, Dpp10, Dr1, Drd1, Dtwd2, Dtx4, Dusp18, Dusp3, Dyrk2,
Eapp, Ebag9, Ece2, Edn3, Efcab14, Ehf, Eif1ad, Eif2a, Eif3l, Eif4e, Elavl2, Elf2, Elf4, Elmod2, Elovl2, Elovl7, Eml6, Emp1, Enpp2, Entpd5, Entpd7, Hlf, Epb41, Epb41l5, Epha3,
Epha8, Ephx3, Eps15, Erbb4, Erbin, Erc2, Ereg, Esrrg, Etf1, Etfrf1, Eva1a, Evc2, Exoc1, Exoc5, Exoc8, Ext2, EYS, F13a1, F9, Fam110b, Fam131b, Fam135b, Fam13a, Fam163a, Fam171a1,
Fam178b, Fam241a, Fam53b, Fam76b, Fastkd2, Fastkd5, Fat2, Faxc, Fblim1, Fbn2, Fbxl16, Fbxw11, Fcrl5, Fev, Fgf2, Fgf8, Fgfbp1, Fjx1, Flt1, Fn3krp, Fnbp1l, Fnbp4, Fnta, Focad, Fos,
Fosb, Foxk2, Foxo3, Foxp2, Foxp4, Fpgt, Frat1, Frem2, Frmpd4, Fut4, Fut8, Fut9, Fxr1, Fxyd2, FXYD6-FXYD2, Fyb2, Fzd10, Fzd4, Fzd5, Gabbr1, Gabpa, Gabrg1, Gad1, Gadd45b, Galc,
Galnt14, Galnt2, Galnt9, Gan, Gas7, Gask1b, Gatad2a, Gbp2b, Gbp3, Gcat, Gcc2, Gcm2, Gdap1l1, Gja3, Glcci1, Gli2, Glrx, Gls, Glul, Gm50487, Gmfb, Gmnc, Gnai1, Gnai3, Gnb1,
Golga7b, Golim4, Gopc, Gorab, Got2, Gpbp1, Gpc1, Gpc6, Gpcpd1, Gpm6b, Gpr107, Gpr12, Gpr158, Gpr26, Gpr39, Gramd1c, Grb2, Grem1, Grhl1, Gria1, Gria2, Grin2a, Grin2b, Grk3, Grm1,
Grm4, Grm5, Gsk3b, Gtf2h1, Gtf3c3, Gtpbp1, Gucy1b1, Gyg1, H6pd, Hand2, Hcn4, Hdhd2, Heatr1, Heg1, Hemk1, Hepacam, Herc4, Hes5, Hey1, Hey2, Hhipl2, Hhla1, Hif1an, Hip1, Hipk2,
Hlcs, Hltf, Hmga2, Hmgcs1, Hmgxb3, Hnrnpa3, Hnrnpdl, Hook1, Hoxb7, Hoxc11, Hoxc13, Hoxd10, Hpcal4, Hpgds, Hs2st1, Hs3st3b1, Hsd17b12, Hsd17b13, Hspa2, Hspb2, Hspb7, Htatsf1, Huwe1, Hycc2, Iba57,
Ica1l, Ice1, Ice2, Ide, Ier5l, Ifi209, Ift80, Igf1, Igf1r, Igfbp5, Igfn1, Igsf1, Igsf9b, Il11, Il16, Il17d, Il17ra, Il17rd, Il19, Il1r1, Il24, Immp2l, Inava, Inhbe, Inka2,
Ipo11, Ipo7, Irag1, Irs1, Isoc1, Isy1, Itga2b, Itga3, Itgav, Itgb3, Itgb8, Itpkb, Itprip, Jade1, Jag2, Jak1, Jakmip3, Jmy, Jph2, Jun, Kat6b, Kbtbd11, Kbtbd2, Kbtbd8, Kcna1,
Kcnb2, Kcnc2, Kcnj10, Kcnj12, Kcnj15, Kcnj2, Kcnn3, Kcnn4, Kcnt1, Kctd9, Kdm3b, Kdm4a, Kdm5c, Kdm7a, KIAA0040, KIAA0355, KIAA0368, KIAA0408, KIAA0825, KIAA1147, KIAA1211, KIAA1324, KIAA1522, Kidins220, Kirrel3,
Klf12, Klf16, Klf6, Klf7, Klf9, Klhl13, Klhl2, Klhl42, Klrd1, Kpna1, Kpna4, Kras, Kremen1, Krt32, KRTAP4-12, L2hgdh, Lair1, Lama2, Lamc3, Large1, Larp4b, Lcor, Ldb3, Ldha, Dld,
Ldlr, Lemd1, Lemd3, Leprot, Letm1, Lgals8, Lgalsl, Lgi3, Lgr4, Lhx1, Lhx4, Lifr, Limk1, Lin28b, Lin7c, Lmcd1, Lmod2, Lmx1b, Lnx1, Lox, Lpcat2, Lpin1, Lpin3, Lpl, Lrat,
Lrch1, Lrp2bp, Lrrc10, Lrrc17, Lrrc3, Lrrc8d, Lrrcc1, Lrrtm4, Ltn1, Luzp1, Luzp2, Lysmd3, Lztr1, Lzts1, Macc1, Macrod2, Macroh2a2, Madd, Maf, Maml3, Mamstr, Map1b, Map3k21, Map4, Mapk1,
Mapk14, Marcks, Marf1, Mast4, Matn1, Matn2, Mavs, Mcm10, Mcmbp, Mcur1, Mdfic, Mdga2, Meak7, Med12l, Med22, Mef2a, Mettl15, Mfap3, Mga, Mgat3, Mgst1, Mib1, Mid2, Midn, Mief2,
Miga1, Mims1, Mkrn1, Mkrn3, Mlkl, Mllt6, Mlxip, Mmp8, Mobp, Mog, Mpeg1, Mreg, Mrgbp, Mrpl17, Mrpl35, Mrps10, Mrps16, Mrps18a, Mrps27, MS4A6A, Msl2, Mstn, Mtarc1, Mtcl3, Mtfmt,
Mtm1, Mtss1, Muc15, Muc4, Mucl3, Mxd4, Mybl1, Mycl, Mycn, Myl12b, Mylk4, Myo1d, Myocd, Myof, Myom1, Mysm1, Myt1l, Naa50, Nacc1, Naif1, Nanos1, Nap1l1, Nat8l, Nav3, Nbea,
Ncam1, Ncbp3, Nckap5, Nckipsd, Ncoa4, Ndp, Ndrg3, Ndufa6, Ndufb4, Nefm, Nek7, Nemf, Nemp2, Nes, Neto1, Neurod6, Neurog2, Nf2, Nfatc1, Nhlrc3, Nip7, Nkain2, Nkapl, Nkiras2, Nlk,
Nodal, Nono, Nop2, Notch2, Nox4, Npepps, Npm1, Npnt, Nptx1, Nr1d2, Nr2c1, Nr2c2, Nr3c1, Nrbf2, Nrcam, Nsd2, Nt5e, Ntng1, Ntrk2, Ntsr2, Nup50, Nus1, Nxt2, Nyap2, Ocln,
Onecut2, Opalin, Opcml, Orc2, Osbpl3, Osbpl8, Otud3, Otud4, Otud7b, Oxr1, Pabir3, Pafah1b1, Pak6, Pakap, Pan3, Panx2, Papola, Papolg, Pag1, Paqr3, Pard6b, Parl, Parm1, Pax6, Pcbp2,
Pcdh15, Pcdh17, Pcdh9, Pcdhb13, Pcdhga1, Pcdhga10, Pcdhga11, Pcdhga12, Pcdhga2, Pcdhga3, Pcdhga4, Pcdhga5, Pcdhga6, Pcdhga7, Pcdhga8, Pcdhga9, Pcdhgb1, Pcdhgb2, PCDHGB3, Pcdhgb4, Pcdhgb5, Pcdhgb6, Pcdhgb7, Pcdhgc3, Pcdhgc4,
Pcdhgc5, Pclo, Pdk1, Pdk3, Pdlim2, Pdss2, Pdzd2, Peg10, Pex11g, Pex5, Pglyrp4, Phc3, Phf21a, Phf24, Phf8, Phip, Phox2b, Pi15, Pikfyve, Pip4k2a, Pkia, Pknox2, Pla2g4e, Plat, Plcb1,
Plcb4, Plch1, Pld1, Pld3, Plekha1, Plekha2, Plekha8, Plekhb2, Plekhg7-ps1, Plekhh2, Plekhm3, Pln, Plp2, Pls3, Plxna2, Pofut1, Polrmt, Popdc1, Pou2f1, Pou4f1, Ppargc1a, Ppcdc, Ppfia4, Ppil3, Ppil4,
Ppp1r16a, Ppp1r3a, Ppp1r3c, Ppp1r3f, Ppp2r2a, Ppp2r2c, Ppp2r2d, Ppp2r3a, Ppp2r5e, Ppp3ca, Ppp3cc, Ppp3r1, Prdm2, Prelp, Prkaa1, Prkaa2, Prkca, Prkcb, Pkd2, Prlr, Pros1, Prpf3, Prpf4b, Prr14l, Prrc1,
Prrc2b, Prrc2c, Prss21, Prtg, Psd3, Psip1, Psma1, Psma5, Psmb2, Psmb7, Psmd11, Ptar1, Ptbp2, Ptdss2, Ptf1a, Ptgdr, Ptgfr, Ptgr3, Ptk2, Ptpn2, Ptpn3, Ptprb, Ptprd, Ptprf, Pttg1ip,
Pum2, Pura, Purb, Pvrig, Pwwp2a, Pxdc1, Qki, Qrsl1, Rab2a, Rab30, Rab6b, Rab9, Rab9b, Rabgap1, Rad21, Rad23b, Rag1, Rai14, Rai2, Rap1a, Rap2b, Rap2c, Rapgef2, Rasal2, Rasef,
Rassf2, Raver2, Rbm19, RBM23, Rbm33, Rbm41, Rbm8a, Rbms1, Rbms3, Rbmxl1, Rcan1, Rcbtb1, Rcc2, Rcor1, Rcor3, Rdh16, Rela, Reps2, Rgmb, Rgs13, Rgs6, Rgs9bp, Rhbdd1, Ric3, Ric8b,
Rimkla, Rimklb, Riox2, Rnf121, Rnf138, Rnf215, Rnf38, Ro60, Rora, Rph3a, Rpl15, Rpp14, Rprd1a, Rprml, Rps6ka6, Rps6kb1, Rrp7a, Rsbn1, Rtf1, Runx1, Runx1t1, Rybp, Ryk, S1pr3, Sacm1l,
Samd12, Samtor, Satb1, Sbno1, Sc5d, Scai, Scaper, Scarb2, Scml2, Scn2a, Scn2b, Scn3a, Scn7a, Sdr42e1, Sec11a, Sec14l1, Sec14l3, Sec22c, Sec63, Sel1l, Selenoh, Sema3c, Sema3d, Sema3e, Sema4c,
Sema5a, Sepsecs, Septin10, Septin2, Septin8, SERF1A, SERF1B, Serpine1, Sertad2, Sesn1, Sestd1, Setbp1, Setd7, Sf3a3, Sf3b3, Sfmbt2, Sfrp4, Sfxn2, Sgcb, Sh3bgr, Sh3gl2, Sh3pxd2a, Sh3rf3, Shank3, Shb,
Shc3, Shc4, She, Shisa9, Shprh, Siae, Sike1, Sin3a, Six4, Slc12a2, Slc1a5, Slc23a1, Gda, Slc25a25, Slc25a26, Slc25a36, Slc30a1, Slc32a1, Slc34a1, Slc35b4, Slc35f3, Slc35f6, Slc37a2, Slc38a12, Slc38a4,
Slc39a1, Slc39a10, Slc39a8, Rft1, Slc5a3, Slc5a7, Slc5a9, Slc60a1, Slc6a17, Slc6a19, Slc7a11, Slc7a2, Slc8a2, Slc9a1, Slitrk3, Slmap, Smad2, Smad4, Smarca1, Smarcad1, Smc2, Snrnp48, Snrpd1, Snrpd3, Snx13,
Snx27, Snx30, Sorbs1, Xdh, Sox1, Sox11, Sox4, Sox6, Spag11b, Spag9, Spast, Spata18, Spata6l, Spire1, Spn, Spred2, Spry3, Spryd7, Sqstm1, Srcin1, Srek1, Srek1ip1, Srgap3, Srsf11, Srsf3,
Srsf7, Ssh2, Ssr1, Sstr1, Ssx2ip, St13, St6gal1, St7l, St8sia2, St8sia3, St8sia4, Stard3nl, Stard4, Stat5b, Stau2, Stc1, Stim2, Stip1, Stk17b, Stk24, Stmn2, Strbp, Strc, Strn, Stxbp5l,
Stxbp6, Suclg2, Sult4a1, Suv39h2, Sv2b, Sybu, Syce1l, Syf2, Syne2, Syngr3, Synpr, Sys1, Syt1, Syt10, Syt14, Syt17, Tal1, Taok1, Tapt1, Tbc1d12, Tbc1d15, Tbc1d4, Tbc1d5, Tbccd1, Tbl1x,
Tbl1xr1, Tbx19, Tbx2, Tcaf1, Tcf3, Tdg, Tdrp, Tead1, Tef, Tenm2, Tent2, Tent4b, Tent5a, Tet1, Tet3, Tex264, Tfap2c, Tfdp2, Tfec, Tfrc, Tgfb2, Tgfbi, Tgfbr2, Tgfbr3, Thap6,
Thrap3, Thrb, Thrsp, Tifa, Timcc, Timm8a1, Tinag, Tiparp, Tjp1, Tlcd4, Tle4, Tll1, Tm4sf1, Tmcc3, Tmed7, Tmem106b, Tmem132d, Tmem135, Tmem151b, Tmem167b, Tmem169, Tmem170b, Tmem182, Tmem198, Tmem201,
Tmem242, Tmem248, Tmem26, Tmem33, Tmem50b, TMEM56-RWDD3, Tmem64, Tmem65, Tmem97, Tmod3, Tmprss11a, Tmprss11f, Tmprss13, Tmprss3, TMSB15B, Tmtc1, Tnni1, Tomm20, Tpbg, Tph1, Tpk1, Trak2, Trat1, Trdmt1, Treml4,
Trerf1, Trhde, Tril, Trim13, Trim14, Trim23, Trim27, Trim32, Trim37, Trim55, Trim58, Trim71, Trim9, Trip13, Trmt11, Trp53inp1, Trpc6, Trpm6, Trpm8, Tshz2, Tshz3, Tspan11, Tspan2, Tspoap1, Tspyl5,
Ttc28, TTC30A, Ttc33, Ttc7, Ttc9, Ttyh2, Tulp4, Tusc1, Twsg1, Txlnb, Ube2d1, Ube2d3, Ube2e1, Ube2e2, Ube2h, Ube2n, Ube2ql1, Ubn2, Ubr1, Ubr3, Ubxn2b, Uchl5, Uck2, Ucp3, Unc45b,
Unc5c, Unc80, Upf3b, Urb2, Usb1, Usp13, Usp30, Usp31, Usp38, Usp46, Utp25, Vac14, Vash1, Vax1, Vcpkmt, Vgll3, Vgll4, Vma22, Vmac, Vps13d, Vps26b, Vps37c, Vps39, Vps53, Vstm4,
Wasf3, Washc4, Wbp2nl, Wdfy2, Wdr33, Wdr36, Wdr37, Wdr48, Wdr82, Wfdc8, Wfikkn2, Wfs1, Wipf2, Wsb2, Wtap, Wwp1, Wwtr1, Xkr6, Xpo1, Xpo4, Yipf6, Ythdf2, Yy1, Zbed4, Zbtb1,
Zbtb12, Zbtb2, Zbtb21, Zbtb40, Zbtb43, Zc2hc1a, Zc3h12b, Zc3h12c, Zc3h6, Zdhhc2, Zdhhc21, Zdhhc22, Zfhx4, Zfp142, Zfp24, Zfp367, Zfp473, Zfp618, Zfp655, Zfp664, Zfp804a, Zfp879, Zfyve28, Zic4, Zkscan8,
Zmym2, Zmym4, Zmynd8, ZNF154, ZNF282, ZNF362, ZNF471, ZNF606, ZNF671, ZNF831, Znrf1, Znrf3, Zranb1, Zranb2, Zwilch, Zxdc
